eRF1 methyltransferase complex
Candida albicans SC5314, Gene Ontology annotations

A protein complex required for the methylation of a glutamine (Gln) residue in the protein release factor eRF1. In S. cerevisiae, this complex consists of at least Trm112p and Mtq2p.

Identifier: GO:0035657
Synonyms: eRF1 MTase complex
Parent terms: is a methyltransferase complex
Aspect: cellular component
Evidence codes: IBA biological aspect of ancestor

Genes annotated directly (1):
- CAALFM_C303310CA (S-adenosylmethionine-dependent methyltransferase): part of, IBA
